Organism: Dictyostelium discoideum
Source: Gene Ontology annotations
Aspect: molecular function
Evidence codes: IBA biological aspect of ancestor

Genes annotated directly (3):
- DDB_G0272420 (hypothetical protein): enables, IBA
- DDB_G0272530 (hypothetical protein): enables, IBA
- DDB_G0287427 (hypothetical protein): enables, IBA

GO term: co-receptor binding
Binding to a coreceptor. A coreceptor acts in cooperation with a primary receptor to transmit a signal within the cell.
Identifier: GO:0039706
Parent terms: is a protein binding
